GO term: positive regulation of pseudopodium assembly
Species: Canis lupus familiaris
Database: Gene Ontology annotations
Description: Any process that activates or increases the frequency, rate or extent of the assembly of pseudopodia.
Identifier: GO:0031274
Parent terms: is a regulation of pseudopodium assembly; is a positive regulation of plasma membrane bounded cell projection assembly
Regulates: positively regulates pseudopodium assembly
Aspect: biological process
Evidence codes: IBA biological aspect of ancestor; IEA electronic annotation

Genes annotated directly (3):
- F2RL1 (F2R like trypsin receptor 1): involved in, IEA
- CDC42EP4 (CDC42 effector protein 4): involved in, IEA
- CCL21 (C-C motif chemokine ligand 21): involved in, IEA

Genes annotated directly: involved in, IBA; IEA (4):
CDC42EP1 CDC42EP2 CDC42EP3 CDC42EP5
